Signature: Colon_Iizaka02_31genes
Species: Homo sapiens
Database: GeneSigDB
Description: TABLE 1b-1 List of Down-Regulated Genes by Sulindac in SW480  SW948  and SNU-C4 * Unknown genes contain genes such as ESTs and hypothetical proteins  whose function is unclear.
Tissue: Colon
Study organism: Human
Platform: Custom cDNA Array
Source paper: PMID 11906190, Table1b-11

Genes (28):
- HMMR (hyaluronan mediated motility receptor)
- CSNK2A1 (casein kinase 2 alpha 1)
- TRIT1 (tRNA isopentenyltransferase 1)
- AKT2 (AKT serine/threonine kinase 2)
- TUBB (tubulin beta class I)
- RNASE1 (ribonuclease A family member 1, pancreatic)
- TMED9 (transmembrane p24 trafficking protein 9)
- GATD3 (glutamine amidotransferase class 1 domain containing 3)
- CDK3 (cyclin dependent kinase 3)
- BRD4 (bromodomain containing 4)
- AURKA (aurora kinase A)
- BIRC5 (baculoviral IAP repeat containing 5)
- CALM1 (calmodulin 1)
- HLCS (holocarboxylase synthetase)
- RBM12 (RNA binding motif protein 12)
- EHMT2 (euchromatic histone lysine methyltransferase 2)
- ERCC5 (ERCC excision repair 5, endonuclease)
- AIF1L (allograft inflammatory factor 1 like)
- TNS3 (tensin 3)
- ATP2A1 (ATPase sarcoplasmic/endoplasmic reticulum Ca2+ transporting 1)
- RNF26 (ring finger protein 26)
- UNG (uracil DNA glycosylase)
- ORC4 (origin recognition complex subunit 4)
- PCDH17 (protocadherin 17)
- TSNAX (translin associated factor X)
- NDST2 (N-deacetylase and N-sulfotransferase 2)
- CCNB1 (cyclin B1)
- SUMO3 (small ubiquitin like modifier 3)
